Organism: Homo sapiens
Source: Harmonizome dataset HMDB Metabolites of Enzymes
Set type: metabolite
Association: protein-metabolite associations by manual literature curation
Measurement: association by literature curation

Genes (34):
APOA1 APOA4 APOA5 APOB APOC3 APOE CD36 CEL CES1 CETP CPT1A CPT1B CPT2 DGAT1 DGAT2 LIPA LIPC LIPE LIPF LIPG LPL MGLL MOGAT1 MOGAT2 MOGAT3
MTTP P4HB PLB1 PNLIP PNLIPRP1 PNLIPRP2 PNPLA3 PNPLA4 SLC27A1

Gene list: TG(18:1(9Z)/18:3(6Z,9Z,12Z)/18:4(6Z,9Z,12Z,15Z))
Link: http://www.hmdb.ca/metabolites/HMDB50035
